# positive regulation of secretion of lysosomal enzymes

Organism: Rattus norvegicus
Source: Gene Ontology annotations
Aspect: biological process
Evidence codes: ISO sequence orthology

Any process that increases the rate, frequency or extent of secretion of lysosomal enzymes, the controlled release of lysosomal enzymes by a cell.

Genes annotated directly (1):
- Nr1h2 (nuclear receptor subfamily 1, group H, member 2): involved in, ISO

Identifier: GO:0090340
Parent terms: is a positive regulation of protein secretion; is a regulation of secretion of lysosomal enzymes
Regulates: positively regulates secretion of lysosomal enzymes
